G-MEL
Homo sapiens, Harmonizome dataset COSMIC Cell Line Gene Mutation Profiles

cell line derived from -666 (Catalogue of Somatic Mutations In Cancer)

Set type: cell line
Association: gene-cell line associations by mutation of gene in cell line
Measurement: gene mutation by data aggregation

Genes (841):
ABAT, ABCA13, ABCC8, ACE2, ACKR5, ACO2, ACOX1, ACSL3, ACSL5, ACSL6, ACSM5, ACSS3, ACTN2, ADAM30, ADAM7, ADAMTS1, ADAMTS17, ADAMTS7, ADAMTSL1, ADGRF5, ADGRL3, ADGRL4, ADIPOR1, AGBL1, AICDA,
AK5, AKAP4, ALB, ALPK3, AMHR2, AMT, AMY2B, ANGEL2, ANKAR, ANKMY1, ANKRD33, ANKUB1, AP1AR, AP4E1, APBA3, APBB2, ARFGEF2, ARHGAP21, ARHGAP27, ARHGEF33, ARID3A, ASB16, ASB2, ASCC3, ASF1B,
ASH1L, ASXL3, ATAD3A, ATG2A, ATG4D, ATP11B, ATP5PO, ATXN7, BAZ2B, BCLAF1, BCOR, BICD2, BIRC6, BLCAP, BLTP3A, BMP3, BNC2, BRAF, BRD2, BRINP3, C4A, C4B, C8B, CA12, CA6,
CA9, CACNA1D, CACNA1G, CACNB2, CADPS, CAMKK1, CAPZA2, CARD10, CARMIL2, CARS1, CASP9, CBX2, CCDC117, CCDC144A, CCDC144CP, CCDC57, CCDC7, CCDC88A, CCHCR1, CCM2, CCNO, CD109, CD226, CD276, CDC25C,
CDCP1, CDH11, CDH24, CDH7, CDK19, CDRT4, CEMIP, CENPM, CEP43, CEP55, CEP78, CFAP43, CFAP46, CFAP53, CFAP57, CHD1L, CHIA, CHRNA2, CHRNB3, CHTF8, CIAPIN1, CILP, CKAP2, CLCN7, CLDN1,
CLDN11, CLGN, CLIC5, CLIP3, CLNS1A, CLSTN3, CNNM3, CNTN6, COG6, COL11A1, COL14A1, COL19A1, COL27A1, COL3A1, COL7A1, COLGALT1, COMP, COMT, CPAMD8, CPEB2, CPT1C, CRIPAK, CROCC, CRYBG2, CSE1L,
CSH2, CSMD1, CSMD3, CSPG4, CTAGE1, CTCF, CTNS, CUL3, CXCR1, CXXC1, CYLD, CYP20A1, CYP2A7, CYP2C8, CYP3A43, CYTH2, DAAM2, DACH1, DCAF15, DCLK3, DDIT4L, DDO, DDX12P, DDX5, DDX51,
DDX55, DDX60L, DGKA, DGKZ, DHRS2, DHRS4, DHX9, DIS3L, DMD, DMTF1, DNAH11, DNAH3, DNAH5, DNAJB1, DNAJB11, DNMBP, DOCK2, DOCK3, DPP6, DPPA5, DPY19L1, DPY19L3, DSC1, DSCAML1, DSE,
DSTYK, EBF1, ECHDC2, ECM2, EEF1G, EFR3A, EGFL8, EGR3, EHBP1, EIF2AK4, EIF3A, EIF3F, EIF4EBP1, EIF4ENIF1, ELFN2, ELMO3, ELOA2, EMILIN2, ENO1, EPB41L1, EPB41L5, EPC2, EPDR1, EPHA5, EPHB1,
EPHB2, EPHB3, EPPK1, EPRS1, ERCC4, ESF1, ETS2, ETV6, EVC, EXOC2, EXOSC8, F5, F9, FAM163B, FAM199X, FAM3B, FAM78A, FANCM, FAT3, FAT4, FBXO17, FBXO30, FBXO9, FBXW9, FFAR4,
FGB, FGD5, FGF13, FHIP1B, FHL1, FLG, FLG2, FLNA, FMR1, FOXA1, FOXP2, FRMD6, FRY, FRYL, FTHL17, FUT8, G2E3, GAB4, GADL1, GALNT6, GALNT8, GALNT9, GARRE1, GBP6, GCNT7,
GK, GMEB2, GNAS, GOLGA3, GOLGA5, GOSR2, GPAM, GPAT2, GPC4, GPC6, GRIK2, GRIK4, GRIN2B, GRM8, GSAP, GUSB, H1-8, H2AC25, HAUS4, HCN1, HCN4, HDAC1, HEATR1, HELZ, HEPN1,
HERC4, HGF, HKDC1, HLA-B, HNRNPC, HOXC10, HOXD10, HOXD12, HTR1E, HUS1B, HYDIN, IDO1, IDO2, IFT122, IFT172, IFT80, IGF1R, IGF2R, IKZF2, IKZF5, IL13RA1, IL1RAP, IL21R, INO80, INTS6L,
INVS, IPO11, IPO7, IRX5, ITCH, ITGA4, ITIH4, ITPR1, IVL, IVNS1ABP, JADE1, JUP, KALRN, KAT8, KCNH1, KCNH8, KCNIP3, KCNN2, KDM1B, KDM4E, KDM5D, KDM6A, KDM7A, KIAA1755, KIF13B,
KIF26A, KIF2C, KLC3, KLHDC7A, KLHL24, KMT2C, KMT2E, KRABD3, KRT27, KRTAP4-6, KTI12, KTN1, LCE1C, LCE1D, LDLRAP1, LEKR1, LEO1, LGI2, LGR4, LHCGR, LHFPL5, LOXHD1, LPIN2, LRIG1, LRIT3,
LRP1, LRP2, LRP4, LRRC32, LRRC8A, LRRC8C, LRRIQ1, LRRK1, LRRN3, LRRTM1, LRRTM2, LTBP1, LTBP2, LTBP3, LUZP2, MAGI1, MAGI2, MAN1A1, MAN2B2, MAP3K4, MAP3K5, MAP4K2, MAPK15, MAPK8IP3, MARCO,
MARK4, MARS2, MAS1, MAST4, MATN2, MCM9, MCOLN2, MDN1, MED12L, MED13, MEI1, MELK, METTL22, MGAM, MGAT5B, MID1, MIEF1, MINAR1, MIPOL1, MMAA, MMS19, MMS22L, MOB3B, MPC2, MPG,
MPHOSPH10, MPZL3, MRPL32, MS4A13, MSX2, MTRF1L, MTTP, MUC16, MUC19, MUL1, MYBPH, MYC, MYF6, MYH11, MYH6, MYH7B, MYH9, MYO16, MYO18B, MYO1A, MYO1B, MYO1G, MYO5C, MYO9B, N4BP3,
NAA16, NALF1, NAV2, NBEA, NBPF10, NBPF14, NCAN, NCAPD2, NCKAP5, NCOA2, NDC1, NDRG4, NEB, NECTIN4, NEDD9, NEGR1, NEK5, NEK6, NELFA, NET1, NEXMIF, NFASC, NFATC1, NFIX, NFX1,
NLRC3, NMS, NOD2, NOL6, NOM1, NOP2, NRXN1, NSD1, NT5C1B, NUAK1, NUCB1, NUP107, NUP58, NUP98, NUS1, NVL, NXPH1, ODF2, OGG1, OLFML2B, OR10A4, OR14I1, OR1K1, OR1M1, OR2A2,
OR2B6, OR2D3, OR4D9, OR4F6, OR4K13, OR52A5, OR52B6, OR5I1, OR5T2, OR5V1, OR6C68, OR6K2, OR8A1, OR8D2, OR8H2, ORC3, OTOGL, OXR1, P3H3, PABPC4, PACSIN2, PADI3, PAFAH1B2, PANK1, PARP1,
PARP15, PCDH20, PCDHA5, PCDHA6, PCDHGB6, PCF11, PCLO, PCYT1A, PDE4DIP, PDIA3, PDPK1, PENK, PEX10, PHF21A, PHF3, PHIP, PHTF2, PHYHD1, PICK1, PIEZO1, PIGN, PIK3C2A, PIWIL3, PKD1, PKD1L1,
PKD2, PKHD1L1, PKP4, PLA2G7, PLAU, PLBD1, PLCB4, PLCG1, PLEKHS1, PLXNA1, PLXNC1, PNN, PNPLA8, POLD1, POM121, POU5F1B, PPEF2, PPFIA1, PPFIA4, PPP1CC, PPP2R2C, PPP3CA, PPP4R1L, PPRC1, PRDM10,
PRDX1, PRKAA1, PRKAR2A, PRKDC, PRKG1, PRLHR, PRLR, PRMT3, PROZ, PRPF6, PRUNE2, PSMA2, PSMD1, PSMD12, PTCH1, PTCHD3, PTPRN, PTPRN2, PUM2, PURA, PYCR3, R3HDM2, RAB6C, RABEPK, RAD51B,
RADIL, RAI1, RASSF8, RBM12B, RBM27, RBM46, RBMX, REL, REV1, REV3L, RGS8, RIOK3, RIPK2, RNF157, RNPS1, ROBO1, ROBO2, ROCK2, RP1, RPGRIP1, RPRD2, RPS3, RPS6KA2, RUFY4, RYR2,
S100PBP, SACK1A, SACS, SALL1, SAMD4A, SAMHD1, SAP130, SAR1B, SARS2, SART1, SCAND3, SCN1A, SCN2A, SCN7A, SCN9A, SCP2, SCRN3, SENP7, SERBP1, SERF2, SERPINB12, SETD2, SEZ6L2, SFTPD, SH2D3C,
SH2D7, SH3PXD2B, SHC4, SHROOM3, SIM1, SLC12A7, SLC22A12, SLC22A9, SLC2A10, SLC2A13, SLC2A4, SLC2A5, SLC36A3, SLC38A11, SLC38A2, SLC39A14, SLC43A3, SLC5A5, SLC66A3, SLC7A4, SLC7A9, SLC8A2, SLC9A4, SLCO1C1, SLCO6A1,
SLFN12L, SLTM, SMARCA4, SMOC2, SNCAIP, SPAG11A, SPAG9, SPATA31D1, SPATA31D4, SPDYE1, SPECC1L, SPI1, SRSF10, SSTR1, ST14, STAB2, STK11, STUB1, SULF1, SULT1C3, SUN5, SURF1, SYBU, SYDE2, SYK,
SYN1, SYN3, SYNE1, TBC1D2B, TCHP, TDH, TEKT1, TEKT4, TEKT5, TENM1, TET3, TEX11, TFAP2B, TFAP2C, TGM2, THAP4, THBS2, THRB, TIMP3, TK2, TLN2, TMC3, TMCC1, TMCC2, TMEM131,
TMEM164, TMEM185A, TMEM198, TMEM229A, TMTC1, TNFRSF9, TNFSF9, TNK2, TNN, TNR, TNS4, TONSL, TOP3B, TOX2, TP53BP1, TP53I11, TPBG, TPD52, TPST2, TRAPPC9, TREM2, TREX1, TRIM3, TRIM60, TRMT2A,
TRPA1, TRPC3, TRPC7, TRPM6, TSNARE1, TTBK1, TTC12, TTC21A, TTC3, TTC7A, TTLL10, TTLL3, TTLL5, TTN, TUBA1A, TUBA1B, TUBB, TUBB7P, TUFM, UBE2Q1, UBLCP1, UBR4, UBR5, UCP2, UGGT1,
UGGT2, UGT1A6, UMOD, UPF1, USH2A, USHBP1, USP2, USP33, USP42, USP48, UXS1, VCAN, VCPIP1, VGF, VIPR2, VOPP1, VPS13B, VPS33B, VPS50, VWA8, VWC2L, VWCE, WDFY3, WDR20, WDR26,
WFDC10B, XDH, XKR4, XPO5, XRN2, XYLT1, YPEL4, YTHDF3, ZBBX, ZBTB17, ZBTB21, ZDHHC4, ZFAT, ZFHX2, ZFYVE1, ZKSCAN7, ZMYND11, ZNF140, ZNF19, ZNF200, ZNF207, ZNF263, ZNF30, ZNF358, ZNF407,
ZNF516, ZNF528, ZNF567, ZNF599, ZNF605, ZNF613, ZNF646, ZNF705G, ZNF729, ZNF74, ZNF750, ZNF79, ZNF80, ZNF862, ZNFX1, ZNRF3
